# absent skeletal muscle

Organism: Mus musculus
Source: Mouse Genome Informatics, Mammalian Phenotype annotations of single-gene genotypes

absence of any of the striated muscle fibers connected at either or both extremities with the bony framework of the body

Genes whose perturbation gives this phenotype (5):
- Cacna1s (calcium channel, voltage-dependent, L type, alpha 1S subunit): Cacna1s<mdg>/Cacna1s<mdg> PMID:14300095
- Met (met proto-oncogene, receptor tyrosine kinase): Met<tm1Cpo>/Met<tm1Cpo> PMID:15653949
- Mylpf (myosin light chain, phosphorylatable, fast skeletal muscle): Mylpf<tm1Jdp>/Mylpf<tm1Jdp> PMID:17356007
- Pax3 (paired box 3): Pax3<tm6.1(Pax8)Buck>/Pax3<tm6.1(Pax8)Buck> PMID:21512107; Pax3<tm6(Pax8)Buck>/Pax3<tm6(Pax8)Buck> PMID:21512107
- Prrc2b (proline-rich coiled-coil 2B): Prrc2b<tm1a(EUCOMM)Wtsi>/Prrc2b<tm1a(EUCOMM)Wtsi>

Identifier: MP:0004846
Parent terms: is a abnormal skeletal muscle morphology
